# positive regulation of mitotic cell cycle DNA replication

Organism: Mus musculus
Source: Gene Ontology annotations
Aspect: biological process
Evidence codes: IDA direct assay

Any process that activates or increases the frequency, rate or extent of mitotic cell cycle DNA replication.

Genes annotated directly (1):
- Fgfr1 (fibroblast growth factor receptor 1): acts upstream of or within, IDA PMID:2161540

Identifier: GO:1903465
Synonyms: positive regulation of DNA replication involved in S phase involved in mitotic cell cycle; positive regulation of DNA replication involved in S-phase involved in mitotic cell cycle; positive regulation of mitotic nuclear cell cycle DNA replication; up regulation of DNA replication involved in S phase involved in mitotic cell cycle; up regulation of DNA replication involved in S-phase involved in mitotic cell cycle; up regulation of mitotic cell cycle DNA replication
Parent terms: is a positive regulation of nuclear cell cycle DNA replication; is a positive regulation of mitotic cell cycle; is a regulation of mitotic cell cycle DNA replication
Regulates: positively regulates mitotic DNA replication
